Organism: Homo sapiens
Source: Harmonizome dataset HMDB Metabolites of Enzymes
Set type: metabolite
Association: protein-metabolite associations by manual literature curation
Measurement: association by literature curation

Genes (34):
- LPL (lipoprotein lipase)
- APOA5 (apolipoprotein A5)
- CES1 (carboxylesterase 1)
- CD36 (CD36 molecule (CD36 blood group))
- APOB (apolipoprotein B)
- MTTP (microsomal triglyceride transfer protein)
- LIPC (lipase C, hepatic type)
- PNPLA3 (patatin like domain 3, 1-acylglycerol-3-phosphate O-acyltransferase)
- APOA1 (apolipoprotein A1)
- DGAT1 (diacylglycerol O-acyltransferase 1)
- CPT1A (carnitine palmitoyltransferase 1A)
- CPT1B (carnitine palmitoyltransferase 1B)
- CPT2 (carnitine palmitoyltransferase 2)
- PNLIPRP1 (pancreatic lipase related protein 1)
- MOGAT3 (monoacylglycerol O-acyltransferase 3)
- MGLL (monoglyceride lipase)
- PNPLA4 (patatin like domain 4, phospholipase and triacylglycerol lipase)
- CETP (cholesteryl ester transfer protein)
- PNLIP (pancreatic lipase)
- SLC27A1 (solute carrier family 27 member 1)
- CEL (carboxyl ester lipase)
- LIPA (lipase A, lysosomal acid type)
- APOE (apolipoprotein E)
- APOC3 (apolipoprotein C3)
- DGAT2 (diacylglycerol O-acyltransferase 2)
- LIPF (lipase F, gastric type)
- MOGAT2 (monoacylglycerol O-acyltransferase 2)
- P4HB (prolyl 4-hydroxylase subunit beta)
- LIPG (lipase G, endothelial type)
- MOGAT1 (monoacylglycerol O-acyltransferase 1)
- PNLIPRP2 (pancreatic lipase related protein 2 (gene/pseudogene))
- LIPE (lipase E, hormone sensitive type)
- PLB1 (phospholipase B1)
- APOA4 (apolipoprotein A4)

Gene set: TG(20:5(5Z,8Z,11Z,14Z,17Z)/14:1(9Z)/22:5(7Z,10Z,13Z,16Z,19Z))
Link: http://www.hmdb.ca/metabolites/HMDB55714
